# Maumenee syndrome

Organism: Homo sapiens
Source: Enrichr library Rare Diseases AutoRIF ARCHS4 Predictions
Set type: genes associated with a disease
Resource: https://amp.pharm.mssm.edu/geneshot/

Genes (200):
AADAC ABLIM3 ACE2 ACO1 ACSL5 ACTN1 ACTN4 ADCY6 AKR7A3 ALDH4A1 ALDOB AMN ANO6 ANPEP AOC1 AQP1 ARHGEF16 ARHGEF17 ASPH ATP8B1 ATRN BCAR1 BCL2L2 BOK BTNL3
C1orf115 CAVIN1 CCDC68 CD151 CD2AP CDC42BPB CDC42EP1 CDHR2 CDHR5 CEP170B CERS2 CES2 CGN CLCA1 CLDN7 CLIC4 CLRN3 CMTM4 CNOT12 COBL COL18A1 COL4A2 CPO CREB3L3 CSRP1
CTNNA1 CTNND1 CYP2C18 CYP2J2 CYP4F12 CYP4F2 DAB2IP DAG1 DOCK1 DPEP1 DSG2 EFEMP1 EHD2 ENPEP ENTPD5 ENTPD8 EPAS1 EPB41L4B EPCAM EPHX1 EPS8L2 EPS8L3 FBLIM1 FLNB FZD4
GANAB GBA3 GLUD1 GNA11 GNG12 GSTA1 GUCA2A GUCY2C HDLBP HEPH HKDC1 HNF4A HSPG2 INF2 ISX ITGAV ITGB1 JCAD KHK KIAA1671 KIF1C KIRREL1 LAMB1 LAMB2 LAMC1
LGALS4 LIMA1 LRP5 MALL MATN2 MCAM MEP1A MEP1B MGAT4B MISP MLEC MOGAT2 MPRIP MTARC2 MTTP MYH14 MYO1A MYO1B MYO1C MYO1D MYO5B MYOF NBL1 NCKAP1 NDST1
NEURL1B NFE2L1 NHERF4 NHSL3 NR1H4 NR1I2 NTN4 OAT OSBP OTC PARVA PCDH1 PCK1 PCK2 PKP4 PLA2G12B PLCB3 PLS1 PLXNB2 PRAP1 PRR15L PTPN11 PTPRF PTPRK PTPRM
RAB11FIP5 RETSAT RRBP1 SEC16B SEC61A1 SELENOP SH3BP4 SH3D19 SHROOM3 SI SLC10A2 SLC12A4 SLC13A2 SLC17A4 SLC1A1 SLC23A1 SLC28A1 SLC2A2 SLC39A14 SLC39A5 SLC5A1 SLC6A19 SNX33 SOWAHA SOWAHB
SPINT1 SPTBN1 SURF4 SYNPO TANC1 TAOK2 TEAD1 TINAGL1 TJP1 TJP2 TM9SF3 TMBIM1 TMEM37 TMIGD1 UGT2A3 USH1C VCL VIL1 VWF WWC2 XPNPEP2 YAP1 ZC3H7B ZG16 ZNF664
